Gene list: IL26 signaling
Species: Homo sapiens
Database: Harmonizome dataset WikiPathways Pathways 2024
Link: https://www.wikipathways.org/pathways/WP5347.html
Set type: pathway
Association: protein-pathway associations from curated pathways
Measurement: association by literature curation

Genes (48):
ACTA2, AKT1, ATP6V0D2, BAX, CASP3, CCL20, CSF2, CTSK, CXCL8, DCSTAMP, DDIT3, DEFB4A, DEFB4B, EPHA3, ICAM1, IL10, IL10RB, IL17A, IL1B, IL20RA, IL26, IL33, IL6, JAK1, JAK2,
JUN, LOC107987457, MAPK1, MAPK14, MAPK3, MAPK8, MAPK9, MMP1, MMP9, MPO, MT-CO2, NFATC1, NFKBIA, PIK3CA, RELA, RORC, SMAD2, SOCS3, STAT1, STAT3, TNF, TNFSF11, TYK2
